Organism: Homo sapiens
Source: Gene Ontology annotations
Aspect: biological process
Evidence codes: ISS sequence or structural similarity

Genes annotated directly (1):
- HHATL (hedgehog acyltransferase like): involved in, ISS

GO term: negative regulation of N-terminal protein palmitoylation
Any process that decreases the rate frequency or extent of the covalent attachment of a palmitoyl group to the N-terminal amino acid residue of a protein.
Identifier: GO:0060262
Parent terms: is a regulation of N-terminal protein palmitoylation; is a negative regulation of protein lipidation
Regulates: negatively regulates N-terminal protein palmitoylation
